PMC5921755-12885 2018 4409 MOESM4 ESM.xlsx-downregulated-Table S3 Top 500 Down-Regulated Differentially Expressed Genes DEGs In Canine iUC
Homo sapiens, Enrichr library Rummagene signatures

Study: PMC5921755
Set type: gene sets mined from supplementary tables of open-access papers
Resource: https://rummagene.com/

Labelled down (342):
AADAC, ABCD2, ACKR2, ACKR5, ACTA1, ACTC1, ACTN2, ADAMTS20, ADAMTS8, ADAMTSL3, ADCY5, ADGRA1, ADGRD1, ADIPOQ, ADRA1A, ADRB3, AGT, AIFM3, AKAP5, AKAP6, ALKBH3, ALX1, ANKRD27, APOBEC2, AQP4,
ARHGAP36, ARL4D, ASB2, ASIC4, ASPA, ASPNAT, ASTN1, ATP1A2, ATP1A3, ATP8A2, B3GALT5, B4GALNT1, BEST1, BRINP3, C1QTNF12, CA3, CA9, CACNA1H, CACNG2, CADM2, CADPS, CALY, CAV3, CCBE1, CCDC60,
CDH16, CDH19, CDH8, CDK5R2, CEMIP, CFAP299, CHAT, CHGB, CHRM2, CIBAR2, CIDEA, CITED1, CKM, CLDN19, CLEC2L, CLEC3B, CLEC4G, CLIC5, CMTM5, CNNM1, CNTFR, CNTN1, COL19A1, COL20A1, COL28A1,
COL4A5, COL4A6, COL6A6, COL9A1, COL9A3, CPS1, CRB1, CRISPLD1, CRMP1, CROCC2, CSMD1, CYP1A1, CYP2A13, CYP2A6, CYP2A7, CYYR1, DAB1, DBH, DES, DGKB, DGKG, DIRAS1, DLGAP3, DMP1, DNAJB5,
DNAJC6, DPYSL4, DPYSL5, DRD2, DTNA, DUSP26, DUSP9, DYNC2LI1, EGF, ELAVL3, ELAVL4, ELOVL3, EPHA7, ERFE, ETNPPL, F13A1, FAM13C, FAM163A, FBXO40, FCRL1, FCRL2, FEZ1, FGF5, FLNC, FLRT1,
FMO2, FRMD5, FRMPD4, FSTL5, GAL, GALNT15, GDAP1, GDAP1L1, GDF10, GDF5, GFAP, GFRA2, GLB1L, GLDC, GNAO1, GPM6B, GPR158, GPR37, GRIK2, HAND1, HAP1, HAS1, HECW1, HEPACAM, HLF,
HMCN2, HTR3A, IL17B, IL36B, INA, INHA, IP6K3, ITIH1, JPH2, JPH3, KCNA1, KCNA2, KCNA4, KCNB1, KCNC4, KCND3, KCNJ3, KCNK4, KCNQ3, KCNQ5, KIF1A, KLF15, KLHL38, KLK1, LDB3,
LIMS2, LINGO2, LRP1B, LRRC4, LRRC55, LRRTM1, LRRTM4, LUZP2, LY6G6C, LY6G6D, LY6H, MAP6, MAPK10, MB, MEOX2, MLIP, MMP24, MMRN1, MPPED1, MPZ, MYBPC1, MYH1, MYH11, MYH3, MYL9,
MYLK, MYO18B, MYOC, MYOCD, NALCN, NALF1, NCAM2, NEFL, NEFM, NEURL1, NMUR2, NNMT, NPAS4, NPHS2, NPTX1, NRK, NRN1, NRSN1, NT5C1A, NTNG1, NXPH1, OPN1LW, OPN1MW, OPN1MW2, OPN1MW3,
OR51G2, OTOS, PCDH9, PCOLCE2, PCP4, PCSK2, PDLIM3, PDZRN4, PEG10, PENK, PGAP4, PGM5, PHF24, PHOX2B, PHYHIPL, PI16, PIF1, PIRT, PKD2L1, PLN, PLP1, PLPP4, PLPPR4, PLPPR5, PNCK,
POPDC1, POPDC3, PPFIA2, PPP2R2C, PRDM6, PRELP, PRKAG3, PTCHD1, PTGIS, PTH, PTPRQ, PTX3, RAB33A, RAB3C, RASL12, RBPMS2, RGN, RGS6, RGS7BP, RNF207, RSPO1, S100B, SBSPON, SCML2, SCN7A,
SDK2, SEC31B, SEMA3E, SEZ6L2, SHISA3, SLC18A2, SLC18A3, SLC22A2, SLC22A3, SLC2A4, SLC30A2, SLC35D3, SLC4A3, SLC5A7, SLC6A1, SLITRK2, SLITRK3, SMTN, SNAP25, SNCA, SNCB, SNTA1, SORBS1, SORBS2, SPEG,
SPINK5, ST8SIA3, STMN2, STMN4, STRA8, SV2B, SVOP, SYNM, SYNPO2, SYT4, TACR2, TAFA2, TAGLN, TBX18, TBX4, TBX5, TCERG1L, TENM1, TENM2, TENT5B, TH, TMC3, TMEM151A, TMEM182, TMEM213,
TNNT2, TPM2, TRAPPC3L, TRARG1, TRPC3, TRPM3, TRPT1, TUBAL3, UNC45B, VIL1, VIP, VSTM2A, VSTM2L, VTN, WNT8B, XKR4, ZBTB16
